synaptic signaling
Xenopus tropicalis, Gene Ontology annotations

Cell-cell signaling to, from or within a synapse.

Identifier: GO:0099536
Parent terms: is a cell-cell signaling
Child terms with annotated genes: postsynaptic signal transduction (34); trans-synaptic signaling (207); signal release from synapse (49)
Aspect: biological process
Evidence codes: IBA biological aspect of ancestor; IEA electronic annotation

Genes annotated directly (2):
- chrm1 (cholinergic receptor, muscarinic 1): acts upstream of or within, IEA
- chrm5 (cholinergic receptor, muscarinic 5): acts upstream of or within, IEA

Genes annotated directly: involved in, IBA (7):
dmd.3 drp2 dtna dtnb kcmf1 rab3gap2 utrn

Further genes annotated to more specific terms (209):
doc2a, hrh4.f7, grid1, stxbp1, gria3, chrm2, LOC116410948, LOC116411747, syt7, fchsd2, grik2, grik4, hrh4.d1, chrm4, chrnb4, LOC100489755, chrnd, chrna1, slc6a2, hrh2, cbln2, doc2b, LOC116411749, stx1b, napa,
ric3, htr1e, npff, grin3b, dlg2, c1ql1, chrna10, htr2c, XB5845204, grid2, fchsd1, syt5, gabrb3, grin2c, otof, chrna7, kpna1, th2, hrh4.e1, LOC116412604, LOC100491227, syt8, glrb, hrh4.f2, spg11,
pnoc, rapsn, insyn2a, lin7c, chrne, cplx2, htr1b, slc17a6, cep89, syt2, syt13, cnih3, chrnb3, cbln4, gnaq, lin7a, gria2, npy5r, gabrb1, lman1l, stx2, c1ql3, slc5a7, gabrp, chrng,
LOC100497949, rph3al, sv2c, agrn, chat, nhsl1, dlg4, chrna6, rims1, hrh4.f1, grik5, gabrr1, LOC100486148, htr7l, rimbp2, elfn1, exoc4, grm1, stxbp3, syn3, LOC100490720, gabrg2, fbxw8, gabra5, htr1d,
grin2d, LOC100496398, gabra6, dagla, LOC100497338, gabrr3, nlgn3, snca, stac3, gria4, apba1, syt9, hrh4.f6, LOC100494476, htr6, LOC100496796, cadps, chrna9, sncb, gabrb2, LOC116411748, gabrg3, chrm3, hrh4.g3, gabra3,
htr2b, c1qtnf3, htr2a, pdzd11, insyn1, syt10, snapin, snap25, cadps2, prr7, grin2b, adora2a, rims2, dlg1, cbln1, grik3, stxbp2, cacnb2, hrh4.f5, sv2a, chrnb1, grik1, prrt2, apba2, rims3,
syt3, gabra2, pmch, slc18a3, apba3, LOC116411746, hrh4.g1, grin1, cplx4, unc13b, htr1f, unc13a, htr4, cplx1, grik5l, lin7b, unc13c, cacnb1, LOC101732933, rph3a, cacnb3, syt6, dlg3, elfn2, slc17a8,
cacnb4, syt1, napb, LOC100487782, igsf21, snap29, syt11, LOC116409541, chrnb2, syn1, begain, sv2b, c1ql2, htr7, hrh1, chrna4, gna11, gria1, dedd2, syt4, slc17a7, syn2, zng1a, LOC100496115, znf385b,
sncg, chrna5, gabrd, snap23, LOC101735178, c1ql4, gabra1, slc6a5, grin2a
